HCC2157
Homo sapiens, Harmonizome dataset CCLE Cell Line Gene CNV Profiles

disease: primary ductal carcinoma (Cell Line Ontology, CLO_0003650)

Set type: cell line
Association: gene-cell line associations by copy number variation of gene across cell lines
Measurement: copy number variation by microarray

High copy number (1432):
MTUS2, RET, NEUROG3, FAM241B, SGPL1, PCBD1, SLC29A3, PRF1, DNAJB12, UNC5B-AS1, PALD1, PSAP, NPFFR1, NODAL, LRRC20, UNC5B, ANAPC16, EIF4EBP2, VSIR, CHST3, SPOCK2, MIR4676, C10orf105, MACROH2A2, TYSND1,
AIFM2, SAR1A, PPA1, COL13A1, DDIT4, TBATA, HKDC1, TSPAN15, TACR2, HK1, SUPV3L1, ELF1, MAPKAPK5, HPSE2, MICU1, ASCC1, LOC285074, TSPAN14, DNAJC9-AS1, ANXA7, CFAP70, MRPS16, DNAJC9, PLA2G12B, OIT3,
MSS51, P4HA1, ECD, NUDT13, FAM149B1, PPP3CB, MCU, CDH23, NRG3, EIF4E2, MIR5001, TIGD1, CHRNG, CHRND, PRSS56, AGAP5, MYOZ1, SYNPO2L, AP3M1, USP54, POFUT4, SEC24C, ZSWIM8-AS1, CHCHD1, NDST2,
GLUD1P3, ZSWIM8, BMS1P4, LINC01139, CAMK2G, SH2D4B, PRXL2A, AHDC1, SFTPA2, MAT1A, DYDC2, DYDC1, VCL, PLAU, C10orf55, GBA1, GBA1LP, LRMDA, FBXL16, WFIKKN1, METTL26, MCRIP2, WDR90, RHBDL1, RHOT2,
JMJD8, WDR24, STUB1, LOC441666, SNHG20, SCARNA16, TAF11, WDTC1, RPS10, PACSIN1, SPDEF, MSMB, NCOA4, RPL21P28, LOC644961, KCNMA1, EFHD1, SNRPC, RPP38, RPP38-DT, PPIAP30, ACBD7, OLAH, MINDY3, CDKN2A-AS1,
GRM4, SMIM29, HMGA1, NUDT3, RPS10-NUDT3, ANXA11, TMEM254-AS1, ACTBL2, TMEM254, PLAC9, FCN3, SYTL1, CD164L2, MAP3K6, TMEM222, GPR3, ZNF503-AS1, ZNF503-AS2, ZNF503, CDKN2B, SFMBT2, ITIH5, LINC01239, DMRTA1, PRKCQ-AS1,
CDKN2A, COMTD1, VDAC2, PRKCQ, MIR5587, LINC00235, LINC01341, MIR3176, CAPN15, PRR35, NHLRC4, PIGQ, CDKN2B-AS1, GIGYF2, CUBN, MTAP, ILRUN, SCCPDH, DUSP13B, DUSP29, SAMD8, KAT6B, LINC00700, ADK, ZNF695,
ZNF670-ZNF695, ZMIZ1, ZMIZ1-AS1, ZCCHC24, PPIF, RPS24, LINC00856, DLG5-AS1, POLR3A, DLG5, BEND3P3, DOCK8-AS1, LOC100130992, EBLN1, ZNG1A, FOXD4, BLTP3A, NMT2, PHYH, MCM10, UCMA, FAM171A1, ITGA8, KLF6, OPTN,
LINC00857, LOC642361, LOC100288974, SFTPD, ST8SIA6-AS1, HACD1, MBL1P, TRDMT1, LINC01289, DIP2C-AS1, MIR5699, MTFR1, LOC401463, BHLHE22, LINC00251, ARMC1, PITRM1-AS1, ITIH2, KIN, ATP5F1C, LINC00967, CRH, TAF3, GATA3-AS1, PITRM1,
GATA3, SFTPA1, LOC255654, EVA1B, MNMIP1, THRAP3, MIR1265, PRPF18, BEND7, CDNF, SUV39H2, HSPA14, TFB2M, ARL5B, NSUN6, AHCTF1, RAB11FIP3, RAB40C, MIR124-2, MIR124-2HG, LINC00200, CNST, CEBPD, RSU1, ETV7,
CLXN, IDI1, IDI2-AS1, SEC14L1, IDI2, GTPBP4, WDR37, BNIP5, PNPLA1, MAPK14, MAPK13, BRPF3, LHFPL5, MIR5690, ARMC12, FANCE, CLPSL2, RPL10A, ANKS1A, LOC285847, PPARD, TULP1, TCP11, TEAD3, SLC26A8,
ZNF76, SRPK1, DEF6, VIM, PDE7A, CYP7B1, LOC399715, DNAJC1, AQP7, NFX1, PTF1A, MSRB2, SPAG6, LOC100499489, COMMD3, KCTD20, PXT1, STK38, SLC39A12-AS1, SLC39A12, ADARB2-AS1, FBH1, ANKRD16, IL15RA, DCLRE1C,
MIR3155B, MIR3155A, RBM17, GDI2, IL2RA, AQP3, PTTG3P, SNHG6, SNORD87, MCMDC2, TCF24, COPS5, ATP6V1H, TCEA1, RRS1, PPP1R42, PREX2, RRS1-DT, RGS20, ADHFE1, NOL6, TEK, LINC01299, RAB18, PTCHD3,
PFKP, MIR4675, MOS, REXO6P, ADARB2, FAM107B, TUBB8, SRSF3, MIR3925, CDKN1A, UBE2V2, MCM4, MIR4480, CA8, RAB2A, LOC100505718, FRMD4A, SCUBE3, RPS20, SNORD54, ST8SIA6, TRIM55, LINC00707, CITED4, CHMP5,
BAG1, SPINK4, DNAJC5B, ARMC3, EIF5AL1, LARP4B, COMMD3-BMI1, BMI1, PLAA, IFNK, C9orf72, LOC283070, LOC286189, MIR548H4, FKBP5, PFKFB3, MASTL, YME1L1, ACBD5, LRRC37A6P, SEPHS1, CACNB2, ELAVL2, LRRC19, LINC00293,
PPDPFL, LOC388692, ZMYND11, MRPL15, VXN, C8orf44, VCPIP1, SGK3, C8orf44-SGK3, SUGT1P1, ANKRD18B, LOC100287846, LYPLA1, MYBL1, CHCHD7, EQTN, MIR1915, MIR1915HG, SKIDA1, IFNE, MIR31, SOX17, IFT74, NKAIN3, GGH,
TTPA, PCMTD1, ASB13, UBXN2B, CYP7A1, LOC100130298, RAB44, AKR1C8, PRKDC, TMEM68, CAMK1D, PLXDC2, CSPP1, SDCBP, OTUD1, AKR1C3, AGAP7P, B4GALT1, APTX, MEIG1, CHD7, IFNW1, IFNA4, IFNA7, IFNA21,
IFNA14, IFNA17, IFNA5, CALML5, KLHL9, IFNA6, APBB1IP, FAM238B, PDSS1, GAD2, IFNA2, IFNA13, FAM238A, UCN3, C6orf89, PPIL1, CALML3, TUBAL3, CPNE5, IFNA8, NET1, IFNA1, IFNB1, ALKAL1, NEBL-AS1,
C10orf67, MYO3A, IFNA22P, ADAMTS14, DNAJA1, SMU1, SBF1P1, ECHDC3, USP6NL, CCDC3, LINC00710, LYN, SFTA1P, CELF2-AS2, C8orf34, ANKRD26, MIR31HG, CAAP1, NPBWR1, OPRK1, LOC100506422, TASOR2, MOB3B, LOC100507651, LOC286177,
LINC00588, MIR876, LINC00701, LINC00968, PENK, BPNT2, DIP2C, MIR603, RP1, NSMAF, TMEM215, GPR158-AS1, NUDT11, LINC00705, TGS1, MANCR, XAGE5, YTHDF3, AKR1E2, IFNA16, AKR1C6P, CLPS, AKR1C4, GPKOW, PRAF2,
WDR45, TFE3, CCDC120, GRIPAP1, KCND1, OTUD5, SLC38A5, FTSJ1, PORCN, SYP, PLP2, PRICKLE3, DGKK, AKR1C1, BMP15, ARFGEF1, FAM47B, TOX, PTCHD3P1, LYZL1, UPF2, ABI1, NEBL, HACD4, AKR1C2,
XKR4, PLAG1, PRTFDC1, THNSL1, ENKUR, CELF2, LINC00536, SNAI2, NUDT5, PTENP1, ANXA2P2, PROSER2-AS1, PROSER2, PRSS3, SDR16C5, MAGEB16, FAM110B, CFAP47, TMEM47, FAM47A, PBLD, HNRNPH3, ATOH7, RUFY2, MIR873,
TUSC1, LINC01281, MKX, ARHGAP21, MAGED1, SPANXN5, NUDT10, GSPT2, IFNA10, C1QL3, PQBP1, TIMM17B, ERAS, PIM2, SLC35A2, PCSK1N, MAGIX, EBP, WDR13, GLOD5, TBC1D25, WAS, RBM3, SUV39H1, GAGE5,
GAGE4, GAGE13, GAGE8, PAGE1, FOXP3, PPP1R3F, GAGE7, GAGE12I, GAGE12J, GAGE12F, GAGE2D, GAGE2E, GAGE2A, GAGE2B, GAGE2C, GAGE12C, GAGE1, GAGE6, GAGE12H, GAGE12B, GAGE12D, GAGE12E, GAGE12G, CCNB3, AKAP4,
SCMH1, PAGE4, KRT34, MLLT10, FAM47C, DYNLT3, XK, CYBB, MIR4470, KCNQ4, STAM, XAGE3, CDC123, SLFNL1, CTPS1, SLFNL1-AS1, LOC654342, DCAF13, CLPSL1, BAMBI, LINC00837, WAC-AS1, WAC, MPP7, MID1IP1,
PABPC1L2B, ODAD2, RIGI, TOPORS, TZMP1, ACO1, RPS6, ACER2, PLIN2, FOCAD, UXT, UXT-AS1, CXXC1P1, ASPH, PTER, HDAC6, GATA1, SSX5, MIR1301, MYPN, ZNF81, ZNF182, CCDC22, RRAGA, MIR502,
MIR188, MIR501, MIR532, MIR362, MIR500A, MIR500B, MIR660, SCARNA8, USP27X-DT, USP27X, SHROOM4, HAUS6, OTC, ELF5, PIP4K2A, DMRT2, KHDC4, SNORA80E, SCARNA4, RIT1, SYT11, SSX3, SSX1, DMRT3, MIR491,
MIR4474, RB1CC1, SNORD121A, WASF2, MIR4473, MLLT3, UBE2R2, SLC24A2, RGN, UBAP1, DTNB, PABPC1L2A, NYX, GPR82, GPR34, RTL5, FLJ44635, PIN4, ERCC6L, RPS26P11, NDUFB6, DENND4C, SLC35F6, CENPA, SAXO1,
TSPYL2, GPR173, KDM5C, SRPX, RXFP4, SEPTIN9, TIMP1, MIR4769, ARAF, CFP, ELK1, ZNF41, CACNA1F, CLCN5, EIF2B4, GTF3C2-AS1, ALDH1B1, IGFBPL1, RPGR, TOMM5, EBLN3P, DMRT1, GON4L, FAM201A, ANKRD18A,
LINC01242, DCAF12, SLC22A25, MIR4476, CIB4, CIMIP2C, KCNK3, TAF1L, SPATA31H1, PRDM14, ZNF512, FAM95C, UBAP2, MIR3152, ASXL2, UBA1, INE1, USP11, CDK16, ZNF157, SNORA11C, RBM10, NDUFB11, RIBC1, HSD17B10,
SMC1A, KIF24, SMYD3, SHB, PRR30, PREB, ABHD1, CGREF1, TCF23, DDX3X, LOC100132831, USP9X, RPS4X, TRIM54, MPV17, SLC30A3, UCN, DNAJC5G, OTOF, OST4, AGBL5, TMEM214, MAPRE3, SLC22A10, SSX7,
SSX8P, IQSEC2, ZBTB5, H2AP, EXOSC3, ARHGEF2, SLC5A6, SLC25A51, EHF, DCAF10, TYRP1, ATRAID, SYN1, ZNF630, GTF3C2, ZFAND4, FRMPD1, STK32C, LANCL3, NUDT2, EMILIN1, KHK, OR13A1, ALOX5, ZCCHC7,
LURAP1L, KIF3C, MIR4475, NALF2, DCSTAMP, LRP12, SPIDR, ADAMTSL1, MARCHF8, MPC1L, MED14, ATP6AP2, CXorf38, BCOR, CAD, CITED1, PHKA1, DPYSL5, MIR4540, EYA1, GRHPR, MIR3156-1, MYORG, ST18, TRMT10B,
NR0B1, SNX17, POLR1E, KRTCAP3, FNDC4, NRBP1, GCKR, IFT172, LRRC27, GGT8P, CLVS1, FBXO10, MPDZ, POMC, SELENOI, DRC1, XKR9, LOC286190, TRAM1, LACTB2, RAB10, HADHA, KCNV2, TEX55, PJA1,
DPYS, NCOA2, MIRLET7F2, MIR98, HDAC8, RSPO2, GCNA, CXCR3, OGT, INGX, TMEM72, SNTG1, WASHC2C, ANKRD30BP3, FAM219A, ENHO, DNAI1, SPMIP6, CNTFR, SH3GL2, MAGEB2, MAGEB3, MAGEB1, MAGEB4, ENY2,
NUDCD1, ZNF513, FTH1P3, PPM1G, CXCL12, PRRG1, DCTN3, RPP25L, SIGMAR1, CNTFR-AS1, ARID3C, PCARE, ZC2HC1A, IL7, PUM3, PKIA, LINC01235, CPNE3, PSKH2, VLDLR, VLDLR-AS1, HADHB, ADGRF3, SLCO5A1, GAREM2,
GDPD2, DLG3, PDZD11, FOXO4, SNX12, IL2RG, CXorf65, NLGN3, MED12, TEX11, P2RY4, AWAT1, CNTLN, MIR548F5, RIMS2, LOC100132741, LINC00891, ZNF22-AS1, DEPP1, RASSF4, ZNF22, TAF1, NONO, ITGB1BP2, GJB1,
ZMYM3, UBE2W, LY96, TMEM70, ELOC, TERF1, SBSPON, PEX2, PPP4R3C, ZFHX4-AS1, ZFHX4, HEY1, RPL7, STAU2-AS1, RDH10, GK, TASL, LOC100130539, RBIS, HNRNPA3P1, E2F5, PI15, CRISPLD1, CA13, CA3,
CA2, TRHR, CLIP4, ZNF485, ZNF32-AS3, ZNF32-AS2, ZNF32-AS1, ZNF32, EIF3E, TTC39B, LOC389705, TOGARAM2, SVIL, CER1, CENPO, PTRHD1, ARR3, RAB41, KIF4A, MELK, SEC61A2, EFNB1, PSIP1, MSC, JPH1,
GDAP1, SNX16, NFIB, MIR5681A, MIR5681B, FLJ39080, MIR2052, WWP1, RMDN1, CHMP4C, SLC10A5, ZFAND1, IMPA1, KLHL29, CLTA, TRPA1, DMAC1, LINC00840, LINC00619, LINC00583, INSL6, CCIN, VENTXP1, STMN2, LOC100130301,
STAU2, SULF1, TAB3, RSU1P2, CNGB3, SMARCA2, CA1, HUWE1, EMC2, OR2S2, DOCK8, LOC100288814, RECK, ADCY3, SNAPC3, ATP6V0D2, DNAJC27, EFR3B, MIR548AO, LINC00841, FREM1, CCDC171, GNE, SLC7A3, DHTKD1,
FABP5, ATAD2B, MMP16, DCAF4L2, PMP2, TP53I3, FKBP1B, SF3B6, WDCP, MFSD2B, UBXN2A, LOC100132891, KCNV1, MIR676, AWAT2, OTUD6A, DGAT2L6, SYBU, LINC02906, GLIPR2, TMEM67, LOC392232, DCAF8L2, MAGEB18, MAGEB10,
MAGEB6, LOC100288748, MRPS28, ZNF487, FSBP, RAD54B, ZNF239, CSGALNACT2, SSX6P, RASGEF1A, FABP12, FABP4, FABP9, FXYD4, FAM9A, HNRNPF, SPAG8, FAM221B, HINT2, HRCT1, SPAAR, OR13J1, TMEM8B, CIBAR1, RBM12B-AS1,
RBM12B, HNF4G, FAM228A, SLC7A13, NCOA1, GEM, SHROOM2, CDH17, DNAJC27-AS1, PFN4, RNF38, FAM228B, BNC2, ZDHHC21, STARD8, MSMP, PDP1, MIR378D2, PAG1, FAM120C, INSL4, PLEKHF2, MIR5708, TRIQK, RIPK2,
ABRA, TMEM74, RLN1, CIMIP2B, DCAF8L1, RUSC2, ITSN2, ATP8B5P, TPD52, AK3, MIR101-2, RCL1, CDC37L1, PLPP6, SPATA6L, UHRF2, IL33, LOC100500773, FTHL17, INTS8, GDF6, CIBAR1-DT, NPR2, ANGPT1, CREB3,
TLN1, TPM2, CA9, GBA2, RGP1, CNBD1, MIR1468, EBAG9, FAM9B, ZC3H12B, FRMD8P1, LAS1L, ACTR3BP2, AQP7P3, SLC1A1, OTUD6B, MIR4661, TSPYL5, SPACA1, TESK1, MIR4667, CD72, FAM133DP, EDA, FANCG,
ATOSB, VCP, STOML2, PIGO, PKHD1L1, RUNX1T1, NDUFAF6, TP53INP1, MIR3150B, MIR3150A, CCNE2, FLJ46284, LINC01298, ESRP1, ZBTB10, HCCS, TPD52L3, CALB1, SLC26A7, SPATA31F2P, LINC00534, ANOS1, VCX3B, MIR2053, SCARNA23,
AMER1, ASB12, TSPAN7, MIR875, MIR599, ZFPM2, AMELX, RANBP6, MIR4665, GLIS3-AS1, GPR143, CLCN4, OSGIN2, EDA2R, COX6C, RGS22, ZNF704, PIP4P2, TMEM72-AS1, C8orf88, SIT1, DNAJB5, MIR5100, PHF24, SPATA31G1,
UNC13B, IGBP1, ZXDB, PLGRKT, BMS1, TMEM64, DECR1, MLANA, ERMP1, BRD10, UBQLN2, DPY19L4, SELENOS, STK40, LOC100507472, SNRPA1, VCX2, MIR651, MTDH, ARX, POLA1, MTMR8, AR, REXO1L1P, NECAB1,
LINC00839, ZNF37BP, ARHGEF9, TRPS1, CCDC107, RMRP, ARHGEF39, HEPH, WWC3, ZC4H2, TBL1X, PAX5, CD274, CFAP418, RPL30, SNORA72, WNK3, ZXDA, NBN, RIDA, MIR548D1, MIR548AA1, RNF19A, PDK3, SUPT20HL1,
GLDC, ZNF33B, SLEAR, PXDNL, FBXO43, POLR2K, KCNS2, PABPC1, ERICH5, UQCRBP1, LAPTM4B, PDCD1LG2, PCYT1B, PHF8, LRRK1, MSL3, RFX3, MIR223, KDM4C, OXR1, MIR4767, PTDSS1, IGSF11, RLN2, SPATA31F1,
CCL21, CCL19, CCL27, IL11RA, POP1, ANKRD46, YWHAZ, CBLL2, PRDX4, ZFX-AS1, SUPT20HL2, EIF2S3, RIC1, LINC01203, SPAG1, TLR7, CNR1, YY2, GPIHBP1, CPQ, CHSY1, KDM3A, GEMIN8, EGFL6, SPIN4,
ITIH6, VCF2, PAGE5, MTRNR2L10, USP51, FOXR2, PAGE3, LOC642929, MIR5680, RRM2B, MIR4471, RRAGB, TSR2, MSI2, OSR2, FAAH2, MATN2, PHEX-AS1, PHEX, PTCHD1, CXorf58, KLHL15, ZFX, FAM9C, ACOT9,
ZNF706, SNX31, NACA4P, CHMP3, ATXN3L, CNKSR2, FGD1, PCSK6, VSIG4, GLRA2, TCEANC, SNORA11, MAGED2, KEAP1, PAGE2B, MAGEH1, MIR4536-1, LY6E, LY6S-AS1, SDC2, UBR5, MTERF3, MIR3671, MIR101-1, NIPAL2,
MCEE, SPIN3, TLR8-AS1, TLR8, VPS13B, GLIDR, LOC90784, DDX53, APOO, TMSB4X, MIR4779, MRPL35, RNF103, GS1-600G8.3, ADGRB1, PRPS2, MBTPS2, SMPX, KLHL34, STK3, SLC22A9, GNL3L, LOC1720, TRAPPC2, OFD1,
RAB9A, FANCB, MOSPD2, MIR3917, STMN1, PAFAH2, JRK, LYPD2, SLURP1, THEM6, TRO, ARC, ALAS2, PFKFB1, PRDM2, GML, CYP11B1, PSCA, LOC100288181, LY6K, CYP11B2, LY6E-DT, AK4, PUDP, KLF8,
SNORD94, PTP4A3, MROH5, CD8A, CD8B, SMS, SAT1, KCNB2, IMMT, ST3GAL5, SPACA5B, ASB9, PIGA, VEGFD, ASB11, CXCL2, LINC01278, GPM6B, MSN, VCX, EPGN, APEX2, PAGE2, MESP1, MESP2,
WDR93, MIR5094, ANPEP, ARPIN, LY6H, ARPIN-AP3S2, AP3S2

Low copy number (451):
RP2, PPP1R13B, JADE3, LINC01545, CRX, RNF150, ZNF674, RBM44, PRG1, MIR222, ZNF674-AS1, PPP1R2C, TMEM164, MIR221, APBA2, MIR5009, CYBRD1, LOC100506497, ZNF148, CD177, SETD7, CPVL, MYO1E, MFAP1, WDR76,
TBC1D32, IFNGR1, CHST7, AMPD3, CADPS, SRSF10, ZNF596, RPL23AP53, RAB33B, PMM2, ODF1, FUNDC1, MAOA, MAOB, GALT, CLYBL, DEDD2, ZNF574, GRIK5, ZNF526, ERF, GSK3A, TSPAN16, FRMD5, RPS6KA6,
SLC9A7, TFDP2, KRABD4, SMR3B, NDP, POU2F2, MIR4323, LOC100505622, USP7, CASK, CCAR2, ABTB3, AKAP6, PPP3CA, CIC, PAFAH1B3, PRR19, FHDC1, DNMT3A, MIR2681, DIPK2B, METTL21C, MIR548AS, ERCC5, BIVM-ERCC5,
TEX30, TBC1D16, PCCA-AS1, ACSL1, SMIM2-IT1, IPO5, IRF4, MIR4306, OR7E37P, BST1, MIR4705, EFNB2, LIG4, DCT, MYO16-AS1, LRTM3, FBXW12, NRAD1, FOXC1, SUGT1, RAB3C, METTL21EP, HNRNPA1L2, BIVM, POGLUT2,
TMTC4, FAM216B, TPP2, ALG11, UTP14C, ARFIP1, MRPS31P5, NEK3, KCTD4, VWA8-AS1, ARGLU1-DT, NEK5, CCDC70, NUFIP1, DHRS12, THSD7A, LINC00330, TSC22D1-AS1, GTF2F2, AKAP11, MIR4703, DLEU7-AS1, SNORA31, TPT1, RNASEH2B-AS1,
ARGLU1, IRS2, SLC25A30, COG3, OXGR1, TPT1-AS1, LINC00359, ZIC2, ZIC5, EFHC2, MIR5006, FOXQ1, FOXF2, HUS1B, SERP2, TSC22D1, QKI, DNAH11, SOX21, SIAH3, GPR180, MIR20A, MIR17, MIR18A, MIR17HG,
MIR19A, MIR19B1, MIR92A1, SLC10A2, FGF14-AS2, GPC6-AS2, DNAJC15, RAP2A, DUSP21, ABHD13, LACC1, TGDS, DAP3, MSTO2P, LINC00460, SUCLA2, NUDT15, MED4-AS1, MED4, CNMD, MIR759, PCDH8, FKSG29, MIR623, VPS36,
THSD1, CKAP2, LINC00443, GPALPP1, WDFY2, CBY2, TNFSF11, RNASEH2B, ITM2B, CTAGE10P, SPRYD7, MLNR, MIR3613, KCNRG, TRIM13, MIR16-1, MBNL2, DNAJC3, TM9SF2, RNF113B, FAM124A, LINC00379, SERPINE3, LINC00410, MIR5693,
LINC00563, NDFIP2-AS1, RUBCNL, ZC3H13, CPB2, CPB2-AS1, GPC5-AS1, FGF14-IT1, INSYN2A, TNFSF13B, AGAP1, GYPB, CCDC122, SLITRK1, RBM26, ING1, RBM26-AS1, NAXD, SLITRK6, CARHSP1, UBAC2-AS1, LRBA, POU4F1, MIR622, ATP7B,
EBPL, ARL11, SETDB2, PHF11, ANKRD10, PRECSIT, DLEU7, CDADC1, MIR15A, LINC00433, MYCBP2-AS1, SLITRK5, MIR4500, TEX29, RGCC, MIR3170, INTS6, NDFIP2, SLC15A1, DIAPH3-AS2, LINC00351, ERICH6B, GPR183, GPR18, MIR3665,
VWA8, OLFM4, CARS2, COL4A2-AS1, LINC00353, ABCC4, CEP85L, LINC00331, UGGT2, ACOD1, FBXL3, SPRY2, BTF3P11, OBI1, KPNA3, ST13P4, DLEU2, DZIP1, DLEU1, MIR4500HG, EXOC2, CLN5, PCDH20, MIR3169, LCP1,
SLAIN1, UBAC2, SOX1, NRXN3, MIR3134, GGACT, RNU6-69P, LINC00559, NUBPL, KCTD12, TMEM272, RNU6-66P, ESD, CYSLTR2, PCCA, EPHB1, LINC00343, LMO7DN, LINC00446, UCHL3, DIAPH3-AS1, PCDH9-AS3, TUBGCP3, DIS3, KCNIP4,
SLC24A4, BORA, COMMD6, OR7E156P, FNDC3A, PKHD1, SCEL, RNU6-64P, MIR1297, ADGRB3, STK24, PATJ, ITGBL1, LINC00462, SPACA7, MCF2L-AS1, MZT1, PIBF1, KLF5, HS6ST3, ATP11AUN, RB1-DT, MYCBP2, LINC00347, LINC00381,
CTAGE11P, RCBTB1, PCDH17, F10, F7, DOCK9, MIR5007, PCDH9-AS2, LINC00550, ATXN8OS, HTR2A, ARHGEF7, LINC00348, LRCH1, TBC1D4, PROZ, LAMP1, CUL4A, ADPRHL1, TDRD3, CAB39L, CFHR1, PCID2, GRTP1, DCUN1D2,
DACH1, RAB20, XYLT1, EDNRB, LINC00552, SWINGN, DEFB134, GAS6-DT, CDC16, UPF3A, GUCY1B2, LINC00558, GRK1, ATP4B, GAS6-AS1, LOC285768, BCYRN1, GAS6, TMEM255B, SLC9D1, CHAMP1, ZNF516, NHSL2, LINC00208, RNU6-53P,
DGKH, SLC35G5, RCBTB2, MIR4660, PPP1R3B, ERI1, TDH, ABCC6, ENOX1, ACR, MIR597, MIR124-1HG, MIR124-1, LMO7, DEFB135, KLHL1, RASA3, CLDN23, NAA15, NEIL2, MAPK8IP2, LINC00333, IL17REL, PIM3, MIR1322,
MIR598, ZBED4, FAM167A-AS1, ALG12, DEFB136, ARSA, MYO16, SORCS2, SOX7, MOV10L1, PRAG1, ATP11A, DIAPH3, NALCN-AS1, GMDS, FGF14, COL4A1, CHKB-DT, C8orf74, RPL23AP82, CLDN10-AS1, SHANK3, MTMR9, GATA4, DAOA,
CDKAL1, MFHAS1, LPAR6, MLC1, CLDN10, SMCO2, DAOA-AS1, TNKS, PKD1P1, NALCN, LOC157273, CHKB, CTSB, DEFA5, PRSS55, RNU6-71P, MIR4659B, MIR4659A, DEFA3, PINX1, ZNF236, BLK, LOC100287015, GS1-24F4.2, AGPAT5,
CRELD2
